# primary microcephaly

Organism: Homo sapiens
Source: Alliance of Genome Resources disease annotations
Evidence codes: IAGP association of genotype and phenotype; IEA electronic annotation

A microcephaly characterized by microcephaly present at birth, where the brain is small but has normal architecture, and nonprogressive mental retardation.

Associated genes (4):
- CIT (citron rho-interacting serine/threonine kinase): implicated, IAGP PMID:27503289; IAGP PMID:27519304
- KNL1 (kinetochore scaffold 1): implicated via orthology, IEA based on knl1 (Dre)
- RRP7A (ribosomal RNA processing 7 homolog A): implicated via orthology, IEA based on rrp7a (Dre)
- RRP7BP (ribosomal RNA processing 7 homolog B, pseudogene): implicated via orthology, IEA based on rrp7a (Dre)

Further genes annotated to more specific terms (31):
ANKLE2, ASPM, BUB1, CDK4, CDK5RAP2, CDK6, CENPE, CEP135, CEP152, COPB2, CPAP, DYNC1I2, KIF14, LMNB1, LMNB2, MAPKBP1, MCPH1, MFSD2A, NCAPD2, NCAPD3, NCAPH, NUP37, PDCD6IP, PHC1, SASS6,
STIL, TRAPPC14, WDFY3, WDFY4, WDR62, ZNF335

Identifier: DOID:0070297
Parent terms: is a microcephaly
Child terms with annotated genes: autosomal dominant primary microcephaly (4); autosomal recessive primary microcephaly (30)
